SLC5A12 (Homo sapiens): relations recorded in curated interaction databases

SLC5A12 interacts with NPLOC4 (BioGRID) [PMID 33961781]; TAX1BP1 (IntAct/BioGRID) [PMID 28514442].